KEGG_MEDICUS_REFERENCE_SPLICEOSOME_ASSEMBLY_B_COMPLEX_FORMATION
Homo sapiens, MSigDB 2026.2.Hs, KEGG MEDICUS pathways

Pathway Definition from KEGG: Acomplex+U4/U6-U5snRNP -> PreBcomplex == PRPF38A+MFAP1+ZMAT2+WBP4+SART1+PPIH+SMU1+UBL5 -- PRP28 -> Bcomplex. Spliceosome assembly (B complex formation). Pathway ID: N01970. Pathway type: Reference. Pathway class: nt06547 Spliceosome.

Exact source: N01970

Members (59):
RNU4-1, SNRPE, SF3A3, SF3B4, SF3A1, TXNL4A, RNU6-1, SNRPF, U2AF1, SNRPC, RP9, LSM7, LSM8, SF3B5, RNU4-2, SNRNP40, SF3B6, SNRPA, PHF5A, SNRPB2, SF3A2, EFTUD2, LSM3, SNRPD3, SNRPG,
SNRPD2, USP39, SART1, PRPF4, PRPF3, SMU1, RNU1-1, SF3B2, MFAP1, U2AF2, SNRPA1, PRPF31, RNU2-1, ZMAT2, LSM6, SNRNP200, SNRPB, SNRPD1, PPIH, LSM5, UBL5, LSM4, SNRNP70, RNU5B-1, DDX23,
SF3B1, PRPF8, SNU13, LSM2, PRPF6, PRPF38A, WBP4, SF3B3, RNU5A-1
